POU5F1 (POU class 5 homeobox 1)
Homo sapiens, TransmiR v3, literature

Activated microRNAs (13):
- hsa-mir-301a: PMID 24960162
- hsa-mir-454: PMID 24960162
- hsa-mir-9-2: U251, ChIP; PMID 30795814
- hsa-mir-130b: PMID 24960162
- hsa-mir-130a: PMID 24960162
- hsa-mir-302a: PMID 18710938, 18725401, 21151097
- hsa-mir-125b-1: PMID 23928699
- hsa-mir-1246: PMID 27639189
- hsa-mir-301b: PMID 24960162
- hsa-mir-367: PMID 18710938, 18725401
- hsa-mir-302c: PMID 18710938, 18725401, 21151097
- hsa-mir-302d: PMID 18710938, 18725401, 21151097
- hsa-mir-302b: PMID 18710938, 18725401, 21151097

Repressed microRNAs (2):
- hsa-mir-142: PMID 23619912
- hsa-mir-145: feedback loop; PMID 19409607

Regulated microRNAs, direction not stated (1):
- hsa-mir-302: PMID 22847005
